# host-mediated modulation of intestinal microbiota composition

Organism: Danio rerio
Source: ZFIN single-gene phenotypes, by affected structure or process
Aspect: biological process

The biological process involved in maintaining the steady-state number of cells within a population of free-living cells such as the bacteria in the gut.

Genes whose perturbation gives this phenotype (2):
- tp53 (tumor protein p53): (decreased process quality) tp53<zdf1/zdf1> ZDB-PUB-220108-1
- mitfa (melanocyte inducing transcription factor a): (process quality) mitfa<zf3753Tg/zf3753Tg> ZDB-PUB-220909-9

Identifier: GO:0048874
Synonyms: host-mediated regulation of intestinal microbiota composition
Parent terms: is a homeostasis of number of cells; is a host-mediated perturbation of symbiont process
